Gene-disease associations from all sources, text mining included, DisGeNET
Organism: Homo sapiens

Thrombosis of aorta: F5
Thrombosis of inferior vena cava: F10, HPSE
Thrombosis of internal jugular vein: F2, F5, C20orf181
Thrombosis of renal vein: SERPINE1, SERPINC1, F5, MTHFR
Thrombosis of retinal vein: F5, ITGA2, VEGFA, MTHFR
Thrombosis of subclavian vein: F5, F2
Thrombotic vascular disease: LEP, RFC1, SLC19A1
Thromboxane synthetase deficiency: TBXAS1, ACVRL1
Thumb in palm deformity: CHST14, L1CAM, ENOPH1
Thymic Adenosquamous Carcinoma: MAML2
Thymic Clear Cell Carcinoma: ATF1, EWSR1
Thymic Cyst: WNT4
Thymic Dysplasia: NTSR1, CFP
Thymic Mucoepidermoid Carcinoma: MAML2
Thymic epithelial tumor: GTF2I, FOXO3, TP53, XPO1
Thymic hormone decreased: ERCC8
Thymoma, type A: EGFR, GTF2I, PTEN, TP53, CHD1L
Thymoma, type AB: CTSV, TTR, CXCL13
Thymoma, type B2: FOLH1, GMFB
Thymus enlargement: TENM2, TEN1, TENM1, TEN1-CDK3
Thyroglobulin Deficiency: TG
Thyroglobulin measurement: ST6GAL1
Thyroid Adenoma, Hyperfunctioning: TSHR
Thyroid Angiosarcoma: COX2, PTGS2, TG, MTCO2P12
Thyroid Carcinoma With Thyrotoxicosis: TSHR
Thyroid Carcinoma, Nonmedullary 1: NKX2-1, NMTC3
Thyroid Crisis: CDH23, TSHR
Thyroid Diffuse Large B-Cell Lymphoma: MME
Thyroid Dyshormonogenesis 3: TG
Thyroid Dyshormonogenesis 4: IYD
Thyroid Dyshormonogenesis 5: DUOXA2, TG, NKX2-1, TTF1
Thyroid Dyshormonogenesis 6: DUOX2
Thyroid Gland Adenocarcinoma: NTRK3
Thyroid Gland Carcinoma Showing Thymus-Like Differentiation: NKX2-1, PAX8, CD274
Thyroid Gland Follicular Carcinoma, Encapsulated Angioinvasive: LOC110806263
Thyroid Gland Follicular Carcinoma, Widely Invasive: LOC110806263
Thyroid Gland Spindle Cell Tumor with Thymus-Like Differentiation: CALCA
Thyroid Hormone Metabolism, Abnormal: SECISBP2, ERCC1, DIO2, TSHR
Thyroid Hormone Resistance, Generalized, Autosomal Recessive: THRB, TXNRD2, F2R, TERC
Thyroid Non-Hodgkin's Lymphoma: HT
